Organism: Caenorhabditis elegans
Source: WormEnrichr library Coexpression Predicted GO Biological Process 2018
Set type: genes predicted for the term from their co-expression with genes already linked to it

Genes (200):
fkb-6, daf-41, K02F3.12, acl-8, ints-1, tpp-2, cra-1, ints-2, tsn-1, mlst-8, tufm-2, nmrk-1, aak-1, ZK973.1, rpn-5, cpar-1, gfat-1, mars-1, T05H10.1, nfx-1, rde-1, farl-11, glp-1, catp-6, gmps-1,
pygl-1, cdc-48.2, disl-2, nmy-2, kars-1, npp-14, ppfr-4, iars-2, sdha-2, qns-1, ced-3, eif-2A, rod-1, skih-2, dna-2, egg-4, R05D3.12, hrde-1, usp28, rpn-2, mrp-7, Y54E10A.11, pms-2, prg-1, plk-2,
chl-1, hmt-1, C17G10.1, fars-1, mut-7, cyld-1, chc-1, uba-1, K04C1.5, cyp-31A3, npp-9, T04A8.7, msh-2, sep-1, hsp-1, kca-1, abi-1, him-3, mtrf-1L, puf-5, vacl-14, fbf-2, spd-5, prde-1, xpb-1,
F52C6.3, sqv-2, vps-54, cpb-1, klp-19, C01F1.6, acly-2, zyg-9, mut-14, cpg-2, haf-2, coh-4, atl-1, nos-1, sqv-1, cdc-48.1, F44E7.4, met-2, drp-1, ima-2, dro-1, cyp-31A2, him-6, ntl-2.2, inpp-5K,
rtel-1, cpg-1, rga-3, cept-2, rme-2, fln-1, ocrl-1, mrps-15, T09F3.2, cye-1, zwl-1, pold-1, gpa-16, vps-35, let-99, pas-7, efa-6, rnp-8, smg-8, daz-1, cul-3, tat-3, glh-2, smgl-1, him-1,
cgh-1, hip-1, xpf-1, usip-1, gla-3, cpb-3, gex-3, K12D12.5, uba-2, polq-1, luc-7L3, sqv-4, ears-1, snpc-1.2, htp-3, ani-2, hpo-9, cars-1, wago-4, vha-7, cin-4, cnnm-4, elli-1, rme-8, hmg-12,
mre-11, clk-2, vit-6, msh-6, ddl-3, gfat-2, par-4, spd-1, puf-3, mppb-1, csr-1, ego-1, ufd-3, npp-6, hsp-90, puf-8, zipt-7.1, app-1, F25G6.9, ppw-1, gld-1, mogs-1, dab-1, tbcd-1, rrf-3,
M04F3.5, dagl-2, mel-28, F22G12.4, sqv-5, nud-1, ima-1, tars-1, rpn-1, letm-1, egg-5, rpl-11.1, lin-41, mrp-4, exos-4.2, ife-3, psme-4, erfa-3, sart-3, orc-1, Y57A10A.31, gsy-1, nars-1, such-1, wee-1.3

Gene list: response to UV-C (GO:0010225)
